# dAMP catabolic process

Organism: Bos taurus
Source: Gene Ontology annotations
Aspect: biological process
Evidence codes: IEA electronic annotation

The chemical reactions and pathways resulting in the breakdown of dAMP, deoxyadenosine monophosphate (2'-deoxyadenosine 5'-phosphate).

Genes annotated directly (2):
- ADA (adenosine deaminase): involved in, IEA
- NT5C1A (5'-nucleotidase, cytosolic IA): involved in, IEA

Identifier: GO:0046059
Synonyms: dAMP breakdown; dAMP catabolism; dAMP degradation
Parent terms: is a purine deoxyribonucleotide catabolic process; is a purine deoxyribonucleoside monophosphate catabolic process; is a dAMP metabolic process
